Organism: Gallus gallus
Source: Gene Ontology annotations
Aspect: molecular function
Evidence codes: IBA biological aspect of ancestor; IEA electronic annotation

Genes annotated directly (2):
- DUSP11RC1I (dual specificity phosphatase 11): enables, IBA
- RNGTT: enables, IEA

GO term: polynucleotide 5'-phosphatase activity
Catalysis of the reaction: a 5'-phosphopolynucleotide + H2O = a polynucleotide + phosphate.
Identifier: GO:0004651
Parent terms: is a phosphatase activity
Child terms with annotated genes: mRNA 5'-triphosphate monophosphatase activity (1)
